GO term: regulation of neuroinflammatory response
Species: Gallus gallus
Database: Gene Ontology annotations
Description: Any process that modulates the frequency, rate or extent of neuroinflammatory response.
Identifier: GO:0150077
Parent terms: is a regulation of inflammatory response
Regulates: regulates neuroinflammatory response
Child terms with annotated genes: positive regulation of neuroinflammatory response (4); negative regulation of neuroinflammatory response (10); regulation of microglial cell activation (6)
Aspect: biological process
Evidence codes: IEA electronic annotation

Genes annotated directly: involved in, IEA (4):
- CD200R1A (CD200 receptor 1A)
- CD200R1B (CD200 receptor 1B)
- DAGLA (diacylglycerol lipase alpha)
- LOC101752250

Further genes annotated to more specific terms (13):
- TREM2 (triggering receptor expressed on myeloid cells 2)
- CD200 (CD200 molecule)
- TTBK1 (tau tubulin kinase 1)
- NR1D1 (nuclear receptor subfamily 1 group D member 1)
- STAP1 (signal transducing adaptor family member 1)
- SYT11 (synaptotagmin 11)
- SBNO1 (strawberry notch homolog 1)
- MAPK3 (mitogen-activated protein kinase 3)
- TNFRSF1B (TNF receptor superfamily member 1B)
- CD200L (CD200 molecule-like)
- LOC770026 (OX-2 membrane glycoprotein-like)
- IGF1 (insulin like growth factor 1)
- CST7 (cystatin F)
